Disease: Bradykinesia
Species: Homo sapiens
Database: DisGeNET, all sources
UMLS: C0233565
Class: Sign or Symptom

Score 0.3 or more (3):
GCH1 APOD OPRL1

Score 0.1 to 0.3 (96):
- SLC6A3 (solute carrier family 6 member 3)
- TH (tyrosine hydroxylase)
- MAPT (microtubule associated protein tau)
- LRRK2 (leucine rich repeat kinase 2)
- FMR1 (fragile X messenger ribonucleoprotein 1)
- GBA1 (glucosylceramidase beta 1)
- ATXN3 (ataxin 3)
- PSEN1 (presenilin 1)
- ATXN1 (ataxin 1)
- SNCA (synuclein alpha)
- ACTA1 (actin alpha 1, skeletal muscle)
- ADH1C (alcohol dehydrogenase 1C (class I), gamma polypeptide)
- SLC25A4 (solute carrier family 25 member 4)
- ATP1A3 (ATPase Na+/K+ transporting subunit alpha 3)
- LYST (lysosomal trafficking regulator)
- CSF1R (colony stimulating factor 1 receptor)
- DCTN1 (dynactin subunit 1)
- EIF4G1 (eukaryotic translation initiation factor 4 gamma 1)
- FTL (ferritin light chain)
- GABRD (gamma-aminobutyric acid type A receptor subunit delta)
- GABRG2 (gamma-aminobutyric acid type A receptor subunit gamma2)
- GLUD2 (glutamate dehydrogenase 2)
- HTT (huntingtin)
- KCNC3 (potassium voltage-gated channel subfamily C member 3)
- NEB (nebulin)
- NR4A2 (nuclear receptor subfamily 4 group A member 2)
- PRKN (parkin RBR E3 ubiquitin protein ligase)
- PDGFB (platelet derived growth factor subunit B)
- PDGFRB (platelet derived growth factor receptor beta)
- PODXL (podocalyxin like)
- POLG (DNA polymerase gamma, catalytic subunit)
- PPP2R2B (protein phosphatase 2 regulatory subunit Bbeta)
- PRKAR1B (protein kinase cAMP-dependent type I regulatory subunit beta)
- PRNP (prion protein (Kanno blood group))
- PTS (6-pyruvoyltetrahydropterin synthase)
- ATXN2 (ataxin 2)
- ATXN8OS (ATXN8 opposite strand lncRNA)
- SCN1A (sodium voltage-gated channel alpha subunit 1)
- SCN1B (sodium voltage-gated channel beta subunit 1)
- SCN2A (sodium voltage-gated channel alpha subunit 2)
- SCN9A (sodium voltage-gated channel alpha subunit 9)
- SLC20A2 (solute carrier family 20 member 2)
- SPR (sepiapterin reductase)
- TAF1 (TATA-box binding protein associated factor 1)
- TBP (TATA-box binding protein)
- TK2 (thymidine kinase 2)
- TPM2 (tropomyosin 2)
- TPM3 (tropomyosin 3)
- UCHL1 (ubiquitin C-terminal hydrolase L1)
- XPA (XPA, DNA damage recognition and repair factor)
- PLA2G6 (phospholipase A2 group VI)
- PRKRA (protein activator of interferon induced protein kinase EIF2AK2)
- PDE8B (phosphodiesterase 8B)
- SYNJ1 (synaptojanin 1)
- SNCAIP (synuclein alpha interacting protein)
- KMT2B (lysine methyltransferase 2B)
- DNAJC6 (DnaJ heat shock protein family (Hsp40) member C6)
- ATP6AP2 (ATPase H+ transporting accessory protein 2)
- KLHL41 (kelch like family member 41)
- FARS2 (phenylalanyl-tRNA synthetase 2, mitochondrial)
- AFG3L2 (AFG3 like matrix AAA peptidase subunit 2)
- WDR45 (WD repeat domain 45)
- POLG2 (DNA polymerase gamma 2, accessory subunit)
- PARK7 (Parkinsonism associated deglycase)
- DNAJC13 (DnaJ heat shock protein family (Hsp40) member C13)
- ATP13A2 (ATPase cation transporting 13A2)
- SLC39A14 (solute carrier family 39 member 14)
- FBXO7 (F-box protein 7)
- GIGYF2 (GRB10 interacting GYF protein 2)
- COQ2 (coenzyme Q2, polyprenyltransferase)
- HTRA2 (HtrA serine peptidase 2)
- RRM2B (ribonucleotide reductase regulatory TP53 inducible subunit M2B)
- ATL1 (atlastin GTPase 1)
- CHCHD2 (coiled-coil-helix-coiled-coil-helix domain containing 2)
- VPS13C (vacuolar protein sorting 13 homolog C)
- TTC19 (tetratricopeptide repeat domain 19)
- SLC30A10 (solute carrier family 30 member 10)
- VPS35 (VPS35 retromer complex component)
- DNAJC12 (DnaJ heat shock protein family (Hsp40) member C12)
- TWNK (twinkle mtDNA helicase)
- JPH3 (junctophilin 3)
- MYORG (myogenesis regulating glycosidase)
- PINK1 (PTEN induced kinase 1)
- DHDDS (dehydrodolichyl diphosphate synthase subunit)
- PANK2 (pantothenate kinase 2)
- COASY (Coenzyme A synthase)
- C19orf12 (chromosome 19 open reading frame 12)
- ADGRV1 (adhesion G protein-coupled receptor V1)
- TUBB6 (tubulin beta 6 class V)
- MYPN (myopalladin)
- STX1B (syntaxin 1B)
- RAB39B (RAB39B, member RAS oncogene family)
- EARS2 (glutamyl-tRNA synthetase 2, mitochondrial)
- HCN1 (hyperpolarization activated cyclic nucleotide gated potassium channel 1)
- KBTBD13 (kelch repeat and BTB domain containing 13)
- ATXN8 (ataxin 8)

Score below 0.1, mostly text-mined (34):
PAFAH1B1, YWHAE, SF3B1, TET2, ASXL1, HTR2C, MSMB, PSPN, PSPH, REG1A, STXBP3, RIDA, BPIFA2, ACO1, APOE, CYP1A2, NQO1, DRD2, DRD4, EEF1A2, GRIN2A, GRIN2B, IREB2, LRP2, NBN,
RGS2, SLC18A2, SOD2, MCF2L, TMEM106B, PPP1R1B, CCDC62, TMEM240, ECT
